Organism: Drosophila melanogaster
Source: Gene Ontology annotations
Aspect: molecular function
Evidence codes: IBA biological aspect of ancestor; TAS traceable author statement

Genes annotated directly (3):
- Vmat (Vesicular monoamine transporter): enables, TAS PMID:20472063; IBA
- prt (portabella): enables, IBA
- VAChT (Vesicular acetylcholine transporter): enables, IBA

GO term: monoamine:proton antiporter activity
Enables the transfer of a solute or solutes from one side of a membrane to the other according to the reaction: H+(out) + monoamine(in) = H+(in) + monoamine(out).
Identifier: GO:0015311
Synonyms: monoamine:hydrogen antiporter activity
Parent terms: is a monoamine transmembrane transporter activity; is a proton transmembrane transporter activity; is a antiporter activity
